Kidney_CT1_Vascular Smooth Muscle Cell/Pericyte
Homo sapiens, Harmonizome dataset HuBMAP ASCT+B Annotations

Link: http://purl.obolibrary.org/obo/CL_1001318
Set type: cell type
Association: gene-cell type associations from curated genetic association studies
Measurement: association by various assays and literature curation

Genes (7):
- ACTA2 (actin alpha 2, smooth muscle)
- ADCY3 (adenylate cyclase 3)
- CCDC102B (coiled-coil domain containing 102B)
- MCAM (melanoma cell adhesion molecule)
- MYH11 (myosin heavy chain 11)
- NTRK3 (neurotrophic receptor tyrosine kinase 3)
- TAGLN (transgelin)
